Organism: Xenopus laevis
Source: Gene Ontology annotations
Aspect: biological process
Evidence codes: IEA electronic annotation

Genes annotated directly: acts upstream of or within, IEA (4):
tet2.L, tet2.S, tet3.L, tet3.S

GO term: chromosomal 5-methylcytosine DNA demethylation pathway
A process that chemically modifies 5-methylcytosine (5meC) to make it a substrate for the base excision repair pathway, which then restores the unmodified cytosine.
Identifier: GO:0141166
Parent terms: is a DNA metabolic process
